GO term: 5'-3' RNA exonuclease activity
Species: Candidozyma auris
Database: Gene Ontology annotations
Description: Catalysis of the sequential cleavage of mononucleotides from a free 5' terminus of an RNA molecule.
Identifier: GO:0004534
Synonyms: 5'-3' exoribonuclease activity
Parent terms: is a 5'-3' exonuclease activity; is a RNA exonuclease activity, producing 5'-phosphomonoesters
Aspect: molecular function
Evidence codes: IEA electronic annotation

Genes annotated directly (1):
- B9J08_002661: enables, IEA
